Organism: Homo sapiens
Source: Human Phenotype Ontology gene annotations

Genes with this phenotype in their diseases (1):
- PSAT1 (phosphoserine aminotransferase 1): PSAT deficiency (OMIM:610992, 2/2)

Phenotype: Decreased CSF glycine concentration
Abnormally decreased levels of glycine in cerebrospinal fluid.
Identifier: HP:0034390
Synonyms: Glycine low in CSF
Parent terms: is a Abnormal CSF glycine concentration
